cleft palate, cardiac defects, and intellectual disability
Homo sapiens, Rat Genome Database disease ontology annotations

A syndrome characterized by a combination of congenital heart defects, variable cleft lip/palate, short stature, microcephaly, and digital anomalies that has material basis in heterozygous mutation in the MEIS2 gene on chromosome 15q14.

Identifier: DOID:0111697
Synonyms: Cardiac Malformation, Cleft Lip-Palate, Microcephaly and Digital Anomalies; cleft palate, cardiac defects, and impaired intellectual development; cleft palate, cardiac defects, and mental retardation; CPCMR
Parent terms: is a autosomal dominant disease; is a microcephaly; is a congenital heart disease; is a cleft palate; is a cleft lip
Evidence codes: EXP inferred from experiment; IAGP association of genotype and phenotype

Genes annotated directly (1):
- MEIS2 (Meis homeobox 2): EXP from CTD; IAGP from ClinVar; IAGP from OMIM; 5 more
